Disease: syndrome
Species: Drosophila melanogaster
Database: Alliance of Genome Resources disease annotations
Description: A disease characterized by a group of signs and symptoms that occur together and characterize a particular abnormality.
Identifier: DOID:225
Synonyms: symptom cluster; symptom clusters; syndromes
Parent terms: is a disease
Child terms with annotated genes: restless legs syndrome (8); xeroderma pigmentosum (9); Asperger syndrome (1); Usher syndrome (11); Gitelman syndrome (5); Brugada syndrome (8); Sertoli cell-only syndrome (4); yellow nail syndrome (1); Donohue syndrome (1); Carney complex (2); Netherton syndrome (6); Weill-Marchesani syndrome (1); Barth syndrome (2); Liddle syndrome (9); Gamstorp-Wohlfart syndrome (1); visceral heterotaxy (29); Walker-Warburg syndrome (7); orofacial cleft (57); Seckel syndrome (11); Senior-Loken syndrome (4); asphyxiating thoracic dystrophy (15); triple-A syndrome (2); Aicardi-Goutieres syndrome (6); Allan-Herndon-Dudley syndrome (1); oculocutaneous albinism (34); Rh deficiency syndrome (1); arterial tortuosity syndrome (1); Arts syndrome (3); Baller-Gerold syndrome (1); Beare-Stevenson cutis gyrata syndrome (2); fetal alcohol syndrome (1); Birk-Barel syndrome (2); Bjornstad syndrome (1); Bowen-Conradi syndrome (1); branchiooculofacial syndrome (1); Brown-Vialetto-Van Laere syndrome (1); electroclinical syndrome (192); infancy electroclinical syndrome (15); ornithine translocase deficiency (1); deafness-dystonia-optic neuronopathy syndrome (4); ARC syndrome (2); Armfield syndrome (1); hydrolethalus syndrome (2); Ogden syndrome (1); persistent Mullerian duct syndrome (1); short QT syndrome (4); cerebral creatine deficiency syndrome (1); Kahrizi syndrome (1); temtamy preaxial brachydactyly syndrome (1); urofacial syndrome (2); CHARGE syndrome (3); Perrault syndrome (7); Marshall-Smith syndrome (1); inclusion body myopathy with Paget disease of bone and frontotemporal dementia (9); Townes-Brocks syndrome (2); myelodysplastic syndrome (62); cerebellar ataxia, impaired intellectual development, and dysequilibrium syndrome (14); Omenn syndrome (3); Cogan syndrome (5); Scheie syndrome (1)
Further genes annotated only to more specific terms: 2092
Evidence codes: IEA electronic annotation

Associated genes (9):
- RpS23 (Ribosomal protein S23): implicated, CEC (RpS23<R67K>) PMID:33495632
- hd (humpty dumpty): implicated, CEA (hd<1>) PMID:28942426; CEA (hd<1>|Df(3R)3-4) PMID:28942426
- Isha (Insulator su(Hw) mRNA adaptor): implicated, CEA (P{TRiP.HMC04041}unspecified) PMID:32730804; CEA (P{GD11266}unspecified) PMID:32730804
- Cdc42 (Cell division cycle 42): implicated, CEA (P{UASp-Cdc42.R186C}unspecified) PMID:32303876
- NSD (Nuclear receptor binding SET domain protein): implicated, CEA (P{Mae-UAS.6.11}NSD<DP00238>) PMID:32531091; CEA (P{EPgy2}NSD<EY01950>) PMID:33389145
- Mic26-27 (MICOS subunit 26/27): implicated, CEA (P{SUPor-P}Mic26-27<KG05433b>) PMID:32439808
- Svip (small VCP interacting protein): implicated, CEA (Svip<KO>) PMID:33479240; CEA (P{UAS-Svip.RR.mCherry}unspecified) PMID:33479240; CEA (P{UAS-Svip.S82L}unspecified) PMID:33479240
- CG1407 (uncharacterized protein): implicated, CEA (Df(2R)X1|Mi{MIC}CG1407<MI00131>) PMID:34345675; CEA (Mi{MIC}CG1407<MI00131>|PBac{IT.GAL4}CG1407<0631-G4>) PMID:34345675
- SREBP (Sterol regulatory element binding protein): implicated via orthology, IEA based on SREBF2 (Hsa)
